# WAY-299895

Organism: Homo sapiens
Source: Probes & Drugs

Targets (9):
- OPRM1 (opioid receptor mu 1): cellular pActivity 5.21
- OPRD1 (opioid receptor delta 1): cellular pActivity 5.7
- OPRK1 (opioid receptor kappa 1): biochemical pActivity 5.14; cellular pActivity 8.15
- LMNA (lamin A/C): biochemical pActivity 4.7
- SMN1 (survival of motor neuron 1, telomeric): biochemical pActivity 4.7
- TGR: biochemical pActivity 4.05
- HSD17B10 (hydroxysteroid 17-beta dehydrogenase 10): biochemical pActivity 4.5
- MAPK1 (mitogen-activated protein kinase 1): biochemical pActivity 4.5
- RORC (RAR related orphan receptor C): biochemical pActivity 5.42
